Organism: Homo sapiens
Source: Harmonizome dataset HMDB Metabolites of Enzymes
Set type: metabolite
Association: protein-metabolite associations by manual literature curation
Measurement: association by literature curation

Genes (34):
APOA1 APOA4 APOA5 APOB APOC3 APOE CD36 CEL CES1 CETP CPT1A CPT1B CPT2 DGAT1 DGAT2 LIPA LIPC LIPE LIPF LIPG LPL MGLL MOGAT1 MOGAT2 MOGAT3
MTTP P4HB PLB1 PNLIP PNLIPRP1 PNLIPRP2 PNPLA3 PNPLA4 SLC27A1

Set: TG(18:3(9Z,12Z,15Z)/22:2(13Z,16Z)/20:4(8Z,11Z,14Z,17Z))
Link: http://www.hmdb.ca/metabolites/HMDB55290
